replisome
Xenopus tropicalis, Gene Ontology annotations

A multi-component enzymatic machine at the replication fork which mediates DNA replication. Includes DNA primase, one or more DNA polymerases, DNA helicases, and other proteins.

Identifier: GO:0030894
Parent terms: is a protein-DNA complex; part of replication fork
Child terms with annotated genes: nuclear replisome (10)
Aspect: cellular component
Evidence codes: ISS sequence or structural similarity

Genes annotated directly (1):
- donson (downstream neighbor of SON): part of, ISS

Further genes annotated to more specific terms (10):
pola1 pola2 pold1 pold2 pold3 prim1 prim2 rpa1 rpa2 rpa3
